Transcription factor: ZNF48 (zinc finger protein 48)
Species: Homo sapiens
Database: ChEA3 tissue library, hematopoietic
Content: genes co-expressed with the factor in samples of this tissue

Co-expressed genes (300):
RP11-757O6.7, SDR42E1P3, FTH1P16, IGHVIV-44-1, RP11-973N13.5, AC114755.3, AC005822.1, RP11-609L3.2, ALX4, SLC25A22, AC104451.2, RP13-279N23.2, DHDDS, RP11-178C3.6, COX6A1P3, RTN2, TBC1D3P2, AKR1B1P2, F8A2, TAC1, AC068491.3, SLC25A26, PPIAP25, RP11-248J23.5, ZNF580,
MYBBP1A, AC104843.3, NDUFS3, UBE2NP1, HHIPL1, WDR77, TIMM8AP1, KIAA0319, TAFA4, EHMT1, ATP5F1AP1, PHB1P3, VPS9D1, THAP7, TBCC, FAAH, POLR2J2, RP1-127B20.4, RP1-300I2.2, FEZ2, MAP4K4, FBRSL1, CTD-2396E7.7, UBE2D3P1, AC017035.2,
PSMD7, RPL34P23, DYRK1B, RP11-471B18.1, RAI1, CNGA3, SYN3, NUP85, CTC-550B14.1, MTG1, RP11-434D12.1, SLC11A2, SUPT6H, CSNK1E, DUS3L, RPL36AP39, RASA4, NOXRED1, METTL15, PDAP1, TRIM8, CEP170P1, POLRMTP1, NR3C1, COX7A2P1,
PPP1R12B, PHB1P12, RSL24D1, MAN2C1, OTUD4P1, PRPF19, ETS2, METTL13, SIX4, CTD-2184D3.1, RP3-355L5.3, ZNF865, MVD, FAM135A, CLDN14, ATG16L2, CSF3R, RPP25, VPS26B, AP3D1, MVK, RP4-785G19.2, AC079753.4, RSU1P2, DHCR24,
TMEM97, SLC22A11, FADS2, SRRM3, LSS, CPSF7, FASN, VWFP1, RP11-435I10.4, ELAVL1, LMNB2, DAZAP1, PTCHD4, NACC2, IGF2BP2, PLD1, LMNB1, SREBF2, ASPRV1, KARS1P3, RP11-490K7.1, PSMC5, ILF3, SULT1A1, NXF1,
PITRM1, SULT1A3, NPM1P27, TRIM28, PCM1, CENPVL3, PSMD3, HMGB1P29, CCDC61, AC013399.3, SCD, HDAC8, SLC2A4RG, ZBTB12, H2AX, RP11-382B18.5, FBXL19, CLUH, HMGCS1, TNPO2, YEATS2, PMFBP1, RANGAP1, EIF4G1, DHCR7,
PCYT2, HMGCR, KHSRP, YWHAG, CENPB, KLHL22, SENP3, PTBP1, MSI2, MAZ, MTA2, ITPK1, GU182351.11, TUBB, PLA2G3, DIPK1B, FKBP4, RP11-38O23.7, GU182357.6, PIP5K1A, RP11-155N3.4, CCNB2P1, GPRIN1, FADS1, RAC3,
KIR2DP1, RP11-446E9.1, RP11-815I9.5, RP3-461F17.1, NANOGP5, P4HTM, PRKCD, MPC1, NELFB, ZNF768, SPHK1, EIF4A1, MGAT2, CTD-2555K7.3, U2AF2, RP11-293K19.1, ATAD3A, TRAV38-2DV8, CCDC124, ZNF718, CBX3P3, LYL1, EEF1B2P7, AC112229.1, CTB-50L17.10,
HNRNPUL2-BSCL2, TYMS, CCDC106, HRAS, SURF6, AC105339.1, SSRP1, CDK12, RP11-703I16.3, HMGA1, EIF5A, RP11-572C15.3, KAT2A, NXPH2, UBTF, ASPNAT, SETD1A, GS1-124K5.8, LETM2, ACAT2, SV2A, SLC7A1, NACC1, ATF4P4, TTLL12,
FZD9, SEC16B, OAZ2, DYNC1H1, ACLY, DEAF1, KIAA0319L, ARHGEF6, PACSIN3, FUT5, GPSM1, MAFG, PFKP, SF3A2, ALYREF, TDRD9, SPINDOC, MRPL12, DYNC2I1, TOMM40, PAX8, HNRNPA1P28, TRGV10, HNRNPR, MCM2,
GANAB, NUCLEOLIN, FYB2, NPM3, DDB1, ZNF251, ATXN7L3, CCDC85B, DBN1, TMEM102, OR8B1P, PPP6R1, VAC14, SGPP2, HDAC7, NGRN, LRP2BP, VAV1, GAL3ST3, POLR2J3, EXOSC3P2, SLC25A3, LRFN4, PKM, CORO1A,
FBL, SCAF1, NOP9, CHTF8, ESYT1, LRP5, ENPP7P2, ERF, DNAJC5, RP11-552J9.6, HSPA8, STK36, ICMT, KIR2DL5A, YKT6, SCAP, MLC1, KIR3DL3, SCRIB, RCOR2, ETF1, HNRNPM, FSCN1, TRIP10, OGFOD3
